Organism: Escherichia coli K-12
Source: Gene Ontology annotations
Aspect: molecular function
Evidence codes: IBA biological aspect of ancestor; IDA direct assay; IEA electronic annotation

Genes annotated directly (1):
- pcm: enables, IDA PMID:1860862; IEA; IBA

GO term: protein-L-isoaspartate (D-aspartate) O-methyltransferase activity
Catalysis of the reaction: S-adenosyl-L-methionine + protein L-beta-aspartate = S-adenosyl-L-homocysteine + protein L-beta-aspartate methyl ester.
Identifier: GO:0004719
Parent terms: is a S-adenosylmethionine-dependent methyltransferase activity; is a protein carboxyl O-methyltransferase activity
